# Hereditary Hemorrhagic Telangiectasia

Organism: Homo sapiens
Source: Harmonizome dataset DisGeNET Gene-Disease Associations
Set type: disease
Association: gene-disease associations curated from genetic association studies
Measurement: genetic association by data aggregation from genome-wide association and other genetic association studies

An autosomal dominant disease characterized by the presence of multiple arteriovenous malformations that lack intervening capillaries and result in direct connections between arteries and veins. (Human Disease Ontology, DOID_1270)

Genes (35):
- ACVRL1 (activin A receptor like type 1)
- ANGPT2 (angiopoietin 2)
- ATM (ATM serine/threonine kinase)
- BMPR2 (bone morphogenetic protein receptor type 2)
- BRAF (B-Raf proto-oncogene, serine/threonine kinase)
- CASP3 (caspase 3)
- CASP9 (caspase 9)
- CAV1 (caveolin 1)
- COL5A1 (collagen type V alpha 1 chain)
- CYP2D6 (cytochrome P450 family 2 subfamily D member 6 (gene/pseudogene))
- EGFR (epidermal growth factor receptor)
- ENG (endoglin)
- FLT1 (fms related receptor tyrosine kinase 1)
- GABPA (GA binding protein transcription factor subunit alpha)
- GDF2 (growth differentiation factor 2)
- IGF1 (insulin like growth factor 1)
- IL6 (interleukin 6)
- KCNK3 (potassium two pore domain channel subfamily K member 3)
- MTOR (mechanistic target of rapamycin kinase)
- NFE2L2 (NFE2 like bZIP transcription factor 2)
- PIK3CA (phosphatidylinositol-4,5-bisphosphate 3-kinase catalytic subunit alpha)
- PIK3CB (phosphatidylinositol-4,5-bisphosphate 3-kinase catalytic subunit beta)
- PIK3CD (phosphatidylinositol-4,5-bisphosphate 3-kinase catalytic subunit delta)
- PIK3CG (phosphatidylinositol-4,5-bisphosphate 3-kinase catalytic subunit gamma)
- PTPN14 (protein tyrosine phosphatase non-receptor type 14)
- PTX3 (pentraxin 3)
- RASA1 (RAS p21 protein activator 1)
- SCN8A (sodium voltage-gated channel alpha subunit 8)
- SLPI (secretory leukocyte peptidase inhibitor)
- SMAD1 (SMAD family member 1)
- SMAD4 (SMAD family member 4)
- TGFB1 (transforming growth factor beta 1)
- TGFB2 (transforming growth factor beta 2)
- THBD (thrombomodulin)
- VEGFA (vascular endothelial growth factor A)

Link: https://www.disgenet.org/browser/0/1/0/C0039445
